# resolution of DNA recombination intermediates

Organism: Mus musculus
Source: Gene Ontology annotations
Aspect: biological process
Evidence codes: IEA electronic annotation; ISO sequence orthology; ISS sequence or structural similarity

The cleavage and rejoining of intermediates, such as Holliday junctions, formed during DNA recombination to produce two intact molecules in which genetic material has been exchanged.

Genes annotated directly (5):
- Rmi1 (RecQ mediated genome instability 1): involved in, IEA; ISO
- Gen1 (GEN1, Holliday junction 5' flap endonuclease): involved in, ISS; IEA; ISO
- Blm (Bloom syndrome, RecQ like helicase): involved in, ISO
- Top3a (topoisomerase (DNA) III alpha): involved in, IEA; ISO
- Rmi2 (RecQ mediated genome instability 2): involved in, IEA; ISO

Further genes annotated to more specific terms (3):
Eme1, Mus81, Xrcc3

Identifier: GO:0071139
Synonyms: resolution of recombination intermediates
Parent terms: is a DNA metabolic process; part of DNA recombination
Child terms with annotated genes: resolution of mitotic recombination intermediates (4)
